Set: GOBP_REGULATION_OF_PHOSPHATIDYLINOSITOL_DEPHOSPHORYLATION
Species: Mus musculus
Database: MSigDB 2026.2.Mm, GO biological process
Description: regulation of phosphatidylinositol dephosphorylation
Exact source: GO:0060304

Members (5):
- Chrm5 (cholinergic receptor, muscarinic 5)
- Mtmr3 (myotubularin related protein 3)
- Mtmr9 (myotubularin related protein 9)
- Mtmr1 (myotubularin related protein 1)
- Mtmr2 (myotubularin related protein 2)
